Organism: Mus musculus
Source: miEAA, GO Annotations indirect mature

microRNAs (8):
mmu-miR-329-3p mmu-miR-362-3p mmu-miR-466f-3p mmu-miR-466i-3p mmu-miR-466q mmu-miR-467f mmu-miR-669c-3p mmu-miR-6973a-3p

microRNA set: regulation of natural killer cell activation (GO:0032814)
